Organism: Mus musculus
Source: miEAA, NPInter mature

microRNAs (6):
- mmu-miR-154-3p
- mmu-miR-344d-3p
- mmu-miR-344e-3p
- mmu-miR-369-3p
- mmu-miR-374b-3p
- mmu-miR-410-3p

microRNA set: Rc3h1
